Organism: Homo sapiens
Source: Enrichr library Virus-Host PPI P-HIPSTer 2020
Set type: human proteins that interact, or are predicted to interact, with a virus or viral protein
Resource: http://phipster.org/

Genes (41):
- ADRB2 (adrenoceptor beta 2)
- ARHGEF4 (Rho guanine nucleotide exchange factor 4)
- ARRB2 (arrestin beta 2)
- ATM (ATM serine/threonine kinase)
- B2M (beta-2-microglobulin)
- BRCA1 (BRCA1 DNA repair associated)
- BTNL10P (butyrophilin like 10, pseudogene)
- CD47 (CD47 molecule)
- CD8A (CD8 subunit alpha)
- CRTAM (cytotoxic and regulatory T cell molecule)
- EGFR (epidermal growth factor receptor)
- ESR1 (estrogen receptor 1)
- EZR (ezrin)
- FLNA (filamin A)
- FN1 (fibronectin 1)
- GRB2 (growth factor receptor bound protein 2)
- HSPA5 (heat shock protein family A (Hsp70) member 5)
- ITGA4 (integrin subunit alpha 4)
- KIR3DS1 (killer cell immunoglobulin like receptor, three Ig domains and short cytoplasmic tail 1)
- LILRB1 (leukocyte immunoglobulin like receptor B1)
- LILRB2 (leukocyte immunoglobulin like receptor B2)
- MSN (moesin)
- PSMD4 (proteasome 26S subunit ubiquitin receptor, non-ATPase 4)
- SFN (stratifin)
- SIRPD (signal regulatory protein delta)
- SIRT1 (sirtuin 1)
- SMAD3 (SMAD family member 3)
- SRC (SRC proto-oncogene, non-receptor tyrosine kinase)
- STAT1 (signal transducer and activator of transcription 1)
- STAT3 (signal transducer and activator of transcription 3)
- TP53 (tumor protein p53)
- TTN (titin)
- UBC (ubiquitin C)
- UBD (ubiquitin like modifier D)
- VCAM1 (vascular cell adhesion molecule 1)
- YWHAB (tyrosine 3-monooxygenase/tryptophan 5-monooxygenase activation protein beta)
- YWHAE (tyrosine 3-monooxygenase/tryptophan 5-monooxygenase activation protein epsilon)
- YWHAG (tyrosine 3-monooxygenase/tryptophan 5-monooxygenase activation protein gamma)
- YWHAH (tyrosine 3-monooxygenase/tryptophan 5-monooxygenase activation protein eta)
- YWHAQ (tyrosine 3-monooxygenase/tryptophan 5-monooxygenase activation protein theta)
- YWHAZ (tyrosine 3-monooxygenase/tryptophan 5-monooxygenase activation protein zeta)

Gene set: Cowpox virus CPXV175 protein (gene: CPXV175 CDS)
